microRNA set: Mrap
Species: Mus musculus
Database: miEAA, NPInter precursor

microRNAs (6):
mmu-mir-148b, mmu-mir-152, mmu-mir-148a, mmu-mir-223, mmu-mir-125a, mmu-mir-100
